GO term: bacterial-type flagellum assembly
Species: Escherichia coli K-12
Database: Gene Ontology annotations
Description: The assembly of a bacterial-type flagellum, a motor complex composed of an extracellular helical protein filament coupled to a rotary motor embedded in the cell envelope which functions in cell motility.
Identifier: GO:0044780
Synonyms: bacterial flagellum assembly
Parent terms: is a cell projection assembly; is a bacterial-type flagellum organization; is a membraneless organelle assembly
Aspect: biological process
Evidence codes: IBA biological aspect of ancestor; IEA electronic annotation; IMP mutant phenotype; NAS non-traceable author statement

Genes annotated directly (15):
- fliG (flagellar motor switch protein FliG): acts upstream of or within, IMP PMID:8550421
- fliE (flagellar protein FliE): involved in, IBA
- rpoB (RNA polymerase subunit beta): involved in, NAS PMID:28666008
- frdB (fumarate reductase): acts upstream of or within, IMP PMID:18337747
- flhA (flagellar biosynthesis protein FlhA): acts upstream of or within, IMP PMID:7007337 | involved in, IEA; IBA
- fliQ (flagellar biosynthesis protein FliQ): involved in, IEA; IBA
- frdA (fumarate reductase flavoprotein subunit): acts upstream of or within, IMP PMID:18337747
- rpoC (RNA polymerase subunit beta'): involved in, NAS PMID:28666008
- frdD (fumarate reductase membrane protein FrdD): acts upstream of or within, IMP PMID:18337747
- rpoZ (RNA polymerase subunit omega): involved in, NAS PMID:28666008
- fliP (flagellar biosynthesis protein FliP): involved in, IBA
- flgK (flagellar hook-filament junction protein 1): acts upstream of or within, IMP PMID:7007337 | involved in, IEA; IBA
- fliA (RNA polymerase sigma factor FliA): involved in, NAS PMID:28666008
- frdC (fumarate reductase membrane protein FrdC): acts upstream of or within, IMP PMID:18337747
- rpoA (RNA polymerase subunit alpha): involved in, NAS PMID:28666008

Genes annotated directly: involved in, IEA (9):
- flgN (flagellar biosynthesis protein FlgN)
- flgJ (putative peptidoglycan hydrolase FlgJ)
- fliR (flagellar biosynthesis protein FliR)
- flhB (flagellar biosynthesis protein FlhB)
- fliS (flagellar biosynthesis protein FliS)
- flhD (DNA-binding transcriptional dual regulator FlhD)
- fliK (flagellar hook-length control protein)
- flgA (flagellar basal body P-ring formation protein FlgA)
- fliI (flagellar export ATPase FliI)

Complexes and other annotated entities (1):
- DNA-directed RNA polymerase holoenzyme complex, SigmaF variant: involved in, NAS PMID:28666008
